Organism: Synechococcus elongatus PCC 7942
Source: iModulonDB, dataset elprecise300
Method: independent component analysis of an RNA expression compendium
Expression variance explained: 7.04%

Member genes:
- Synpcc7942_0004
- Synpcc7942_0005
- Synpcc7942_0039
- Synpcc7942_0095
- Synpcc7942_0157
- Synpcc7942_0198
- Synpcc7942_0199
- Synpcc7942_0200
- Synpcc7942_0201
- Synpcc7942_0202
- Synpcc7942_0244
- Synpcc7942_0245
- Synpcc7942_0278
- Synpcc7942_0302
- Synpcc7942_0304
- Synpcc7942_0305
- Synpcc7942_0316
- Synpcc7942_0369
- Synpcc7942_0371
- Synpcc7942_0375
- Synpcc7942_0376
- Synpcc7942_0377
- Synpcc7942_0383
- Synpcc7942_0465
- Synpcc7942_0466
- Synpcc7942_0469
- Synpcc7942_0493
- Synpcc7942_0527
- Synpcc7942_0556
- Synpcc7942_0557
- Synpcc7942_0581
- Synpcc7942_0599
- Synpcc7942_0644
- Synpcc7942_0657
- Synpcc7942_0680
- Synpcc7942_0797
- Synpcc7942_0834
- Synpcc7942_0855
- Synpcc7942_0856
- Synpcc7942_0857
- Synpcc7942_0858
- Synpcc7942_0891
- Synpcc7942_0905
- Synpcc7942_0906
- Synpcc7942_0989
- Synpcc7942_1032
- Synpcc7942_1033
- Synpcc7942_1150
- Synpcc7942_1156
- Synpcc7942_1157
- Synpcc7942_1164
- Synpcc7942_1216
- Synpcc7942_1217
- Synpcc7942_1234
- Synpcc7942_1336
- Synpcc7942_1337
- Synpcc7942_1354
- Synpcc7942_1391
- Synpcc7942_1402
- Synpcc7942_1476
- Synpcc7942_1506
- Synpcc7942_1548
- Synpcc7942_1556
- Synpcc7942_1557
- Synpcc7942_1567
- Synpcc7942_1572
- Synpcc7942_1573
- Synpcc7942_1574
- Synpcc7942_1575
- Synpcc7942_1576
- Synpcc7942_1610
- Synpcc7942_1611
- Synpcc7942_1612
- Synpcc7942_1653
- Synpcc7942_1655
- Synpcc7942_1656
- Synpcc7942_1661
- Synpcc7942_1668
- Synpcc7942_1669
- Synpcc7942_1670
- Synpcc7942_1671
- Synpcc7942_1757
- Synpcc7942_1804
- Synpcc7942_1849
- Synpcc7942_1896
- Synpcc7942_1960
- Synpcc7942_1991
- Synpcc7942_2078
- Synpcc7942_2079
- Synpcc7942_2080
- Synpcc7942_2082
- Synpcc7942_2185
- Synpcc7942_2237
- Synpcc7942_2238
- Synpcc7942_2254
- Synpcc7942_2267
- Synpcc7942_2279
- Synpcc7942_2297
- Synpcc7942_2306
- Synpcc7942_2307
- Synpcc7942_2326
- Synpcc7942_2328
- Synpcc7942_2333
- Synpcc7942_2334
- Synpcc7942_2335
- Synpcc7942_2336
- Synpcc7942_2384
- Synpcc7942_2385
- Synpcc7942_2387
- Synpcc7942_2388
- Synpcc7942_2461
- Synpcc7942_2500
- Synpcc7942_2551
- Synpcc7942_2555
- Synpcc7942_2556
- Synpcc7942_2557
- Synpcc7942_2590
- Synpcc7942_2591
- Synpcc7942_2602
- Synpcc7942_2603
- Synpcc7942_2604

iModulon: RpaA iModulon
Category: functional
